# D[Orn4]AVP

Organism: Homo sapiens
Source: Probes & Drugs

Targets (4):
- AVPR1A (arginine vasopressin receptor 1A): biochemical pActivity 6.05; cellular pActivity 7.06
- AVPR1B (arginine vasopressin receptor 1B): cellular pActivity 9.31
- AVPR2 (arginine vasopressin receptor 2): biochemical pActivity 8.47; cellular pActivity 5.95
- OXTR (oxytocin receptor): cellular pActivity 6.49
